Disease: multiple endocrine neoplasia type 1
Species: Xenopus laevis
Database: Alliance of Genome Resources disease annotations
Description: A multiple endocrine neoplasia that has material basis in a mutation in the MEN1 tumor suppressor gene and is characterized by over active endocrine glands frequently involving tumors of the parathyroid glands, the pituitary gland, and the pancreas.
Identifier: DOID:10017
Synonyms: MEA 1; MEA I; MEN 1; MEN1; MEN1-RELATED CONDITION; MEN I
Parent terms: is a autosomal dominant disease; is a multiple endocrine neoplasia
Evidence codes: IEA electronic annotation

Associated genes (3):
- fgf2.L (fibroblast growth factor 2 L homeolog): marker via orthology, IEA based on FGF2 (Hsa)
- fgf2.S (fibroblast growth factor 2 S homeolog): marker via orthology, IEA based on FGF2 (Hsa)
- men1.L (menin 1 L homeolog): implicated via orthology, IEA based on MEN1 (Hsa)
